# PBMC-L2-Regulatory T

Organism: Homo sapiens
Source: Enrichr library Azimuth 2023
Set type: marker genes of a cell type
Resource: https://azimuth.hubmapconsortium.org/

Genes (9):
AC133644.2, CD4, CTLA4, FCRL3, FOXP3, IKZF2, IL2RA, LAIR2, TIGIT
